# larval TrpA1 BLP neuron

Organism: Drosophila melanogaster
Source: Alliance of Genome Resources curated wild-type expression

Neuron that expresses TrpA1 and has a cell body in the posterior part of the lateral region of the larval brain. It is activated by fast changes in temperature, with smaller responses to gradual changes in temperature.

Genes expressed here (2):
- amon (amontillado): (third instar larval stage, in situ reporter) PMID:27749829
- Ddc (Dopa decarboxylase): (third instar larval stage, in situ reporter) PMID:27749829

Identifier: FBbt:00047260
Parent terms: is a supraesophageal ganglion neuron; is a larval TrpA1 neuron; is a larval thermosensory neuron; is a larval CNS neuron
